Relations of Homo sapiens LHPP in curated interaction databases, through Pathway Commons

LHPP interacts with ACTG1 (BioGRID) [PMID 33948363]; ACTN4 (BioGRID) [PMID 33948363]; CALU (BioGRID) [PMID 33948363]; CLIC2 (BioGRID) [PMID 33961781]; CREG1 (BioGRID) [PMID 33961781]; EEF1G (BioGRID) [PMID 33948363]; EEF2 (BioGRID) [PMID 33948363]; EIF4A1 (BioGRID) [PMID 33948363]; GDPGP1 (BioGRID) [PMID 26344197]; HDHD2 (BioGRID) [PMID 26186194, 33961781]; HMX2 (BioGRID) [PMID 33961781]; HNRNPL (BioGRID) [PMID 28611215]; HOXA3 (BioGRID) [PMID 33948363]; HSP90AA1 (BioGRID) [PMID 33948363]; HSP90AB1 (BioGRID) [PMID 33948363]; HSPA1A (BioGRID) [PMID 33948363]; HSPA1B (BioGRID) [PMID 33948363]; HSPA7 (BioGRID) [PMID 33948363]; HSPA8 (BioGRID) [PMID 33948363]; MYG1 (BioGRID) [PMID 33961781]; MYH1 (BioGRID) [PMID 33961781]; MYH7 (BioGRID) [PMID 33961781]; MYH8 (BioGRID) [PMID 33961781]; NOTCH2NLA (BioGRID) [PMID 33961781]; OTUB1 (BioGRID) [PMID 33961781].
LHPP interacts with OVOL2 (BioGRID) [PMID 33961781]; PHKA1 (BioGRID) [PMID 33961781]; PKM (BioGRID) [PMID 33948363]; RPIA (BioGRID) [PMID 33961781]; SERTAD1 (BioGRID) [PMID 33961781]; SLBP (BioGRID) [PMID 33961781]; SPSB4 (BioGRID) [PMID 33961781]; TNFRSF14 (IntAct) [PMID 17353931]; TOP3B (BioGRID) [PMID 35748872]; TRIM27 (BioGRID) [PMID 33251042]; TUBA4A (BioGRID) [PMID 33948363]; TUBB (BioGRID) [PMID 33948363]; VIM (BioGRID) [PMID 33948363]; ZSCAN23 (IntAct/BioGRID) [PMID 32296183].